peripheral nervous system neuron axonogenesis
Danio rerio, ZFIN single-gene phenotypes, by affected structure or process

Generation of a long process from a neuron whose cell body resides in the peripheral nervous system. The axon carries action potential from the cell body towards target cells.

Identifier: GO:0048936
Parent terms: is a axonogenesis; part of peripheral nervous system neuron development
Aspect: biological process

Genes whose perturbation gives this phenotype (6):
- sema3d (sema domain, immunoglobulin domain (Ig), short basic domain, secreted, (semaphorin) 3D): (decreased occurrence) WT + MO2-sema3d ZDB-PUB-101201-20
- rtn4a (reticulon 4a): (disrupted) WT + MO3-rtn4a ZDB-PUB-081203-27
- isl1a (ISL LIM homeobox 1a): (decreased occurrence) isl1a<rw436/rw436> ZDB-PUB-101201-20; (decreased occurrence) WT + MO4-isl1a ZDB-PUB-101201-20
- ttn.2 (titin, tandem duplicate 2): (increased rate) ttn.2<uw3/uw3> (AB) ZDB-PUB-091023-70
- rtn4r (reticulon 4 receptor): (disrupted) WT + MO2-rtn4r ZDB-PUB-081203-27; (disrupted) WT + MO1-rtn4r ZDB-PUB-081203-27
- dpysl3 (dihydropyrimidinase like 3): (decreased occurrence) WT + MO1-dpysl3 ZDB-PUB-101201-20
